Organism: Homo sapiens
Source: Harmonizome dataset Reactome Pathways 2024
Set type: pathway
Association: protein-pathway associations from curated pathways
Measurement: association by literature curation

Genes (411):
PRKAA1, SYT10, PPFIBP1, KCNS3, EPB41L3, GNB4, KCND1, GABRR3, LRFN1, GLRB, GABRQ, KPNA2, ARHGEF9, APBA2, SYN2, PRKAB2, HTR3D, EPB41L5, SLC1A3, SLITRK1, CASK, SLC22A2, SLC1A6, ALDH5A1, CHRNA5,
NBEA, DNAJC5, AP2S1, SHANK3, KCNJ2, ACHE, KCNA1, CACNA2D2, CAMK2G, LRRTM3, TUBB3, GRIP2, PRKACG, CPLX1, PPFIBP2, KCNG4, KCNQ3, NLGN2, PPM1E, KCNJ14, GLRA1, FLOT1, IL1RAP, LRRC7, SLC1A7,
NSF, NRXN1, PRKAG1, NCALD, CHRNB4, TUBA1C, GJA10, RPS6KA1, TUBA3C, CACNB4, KCNK3, RPS6KA3, AP2B1, TUBA1B, SLC6A1, SLITRK5, GAD1, SYT12, CHRND, TUBAL3, MDM2, DLGAP3, STXBP1, DLGAP2, LIN7C,
CACNG2, KCNH3, KCNC4, SLC1A2, SYT7, KCNAB2, PRKCG, CHRNE, NLGN4X, SLC1A1, CHRNA4, PTPRD, PLCB1, LRFN2, KCNG3, PRKAR2A, HOMER3, ERBB4, KCNQ1, CHAT, PTPRS, TUBB1, PDLIM5, GRIN3B, GNGT1,
GABRA5, HTR3E, GRIN3A, PPFIA4, KCNQ2, HSPA8, PRKAR1A, TUBA4A, GABRR2, GRIN2C, PLCB2, KCND2, GLS2, GNG12, GABRB2, SLC6A12, ABCC9, CACNB2, KCNH6, GRIN1, NRGN, GABRA3, GNAT3, CHRNA1, GJC1,
KCNG2, GABRA2, FLOT2, CACNB3, KCNQ4, GRIA3, GNG2, ARHGEF7, PRKACA, SLC38A2, NLGN3, GNB5, KCNJ16, MAPT, CHRNG, GRIK4, PTPRF, SLC6A11, KCNG1, HTR3A, GRIN2D, SLC6A13, ALDH2, PRKAR2B, LRRTM2,
KCNJ9, TSPAN7, GRIK2, GNG4, GABRB3, HTR3B, CACNG3, GNB1, NEFL, APBA3, GNG13, CAMK1, SYT9, GABRB1, CAMK2B, LRTOMT, ADCY4, CACNA1B, ARL6IP5, CALM1, HCN3, GLS, MAOA, PICK1, KCNK18,
TUBA4B, PRKACB, HCN1, KCNS1, KCNMB3, SLC18A2, EPB41L1, ADCY1, SLITRK6, GRIK1, NAAA, GRM1, GNB3, SLC32A1, KCNH2, SLC38A1, RIMS1, KCNJ5, KCNK1, GNG10, KCNF1, ABCC8, VAMP2, KCNK10, GJD2,
PRKCA, SLC5A7, KCNAB3, ADCY7, CHRNA9, GLRA3, GNGT2, NLGN4Y, HRAS, RTN3, TUBB2A, PRKX, KCNN1, KCNH7, KCNMB4, KCNJ3, KCNAB1, KIF17, KCNN2, GNAI2, KCNH8, HCN4, LRRTM4, GLUL, SNAP25,
CAMKK1, KCNK7, LRRC4B, RASGRF2, KCNQ5, KCNA4, KCNMB1, CACNG8, CAMK2A, DLGAP1, CAMK2D, GNG8, CHRNB3, ADCY8, SRC, LRFN3, KRAS, KCNN3, NRG1, AKAP5, KCNK6, GRIA2, SLC22A1, TUBB4B, TUBA3E,
NRAS, HTR3C, ADCY5, CACNG4, CHRNA7, GNAI1, MAPK3, KCNMA1, CACNA2D1, NRXN3, GABRA1, KCNV1, CREB1, KCNJ11, KCNK13, STX1A, KCNK4, PPFIA3, KCNA2, LRRTM1, GRIK5, GNG5, ACTN2, EPB41, GLRA2,
SHANK2, SYN1, CAMK4, TUBB4A, KCNJ15, DLGAP4, EPB41L2, DBNL, NLGN1, SYT1, GRIK3, KCNJ10, LIN7A, PANX1, NTRK3, AP2M1, GNB2, CACNB1, HCN2, PRKCB, SHANK1, KCNA5, KCNK2, KCNC3, ADCY3,
KCNJ6, SLITRK2, GRIN2B, TUBA1A, DLG4, GNAI3, KCNN4, KCNB1, GABRG2, KCNC2, PRKAA2, GABRR1, KCNA7, GABRA6, PRKAG3, SLC6A4, SYT2, SHARPIN, PANX2, RPS6KA2, IL1RAPL2, GRIN2A, CHRNA3, SLITRK3, SLC18A3,
IL1RAPL1, KCNJ12, TUBB6, MYO6, AP2A2, BCHE, GNG3, GRIP1, CACNA1A, CACNA2D3, GABBR2, PRKAG2, ABAT, HOMER1, NPTN, PPFIA2, COMT, HOMER2, SIPA1L1, KCNB2, MAPK1, GNG11, KCNK17, TUBA8, GNAL,
KCNA6, PPFIA1, KCNMB2, KCNH4, KCNH1, CHRNA6, CHRNB2, DLG1, GRM5, DLG3, AP2A1, BEGAIN, SYN3, GABBR1, KCNJ1, KCNC1, SLC6A3, GAD2, KCNH5, KCNA10, GABRG3, UNC13B, TSPOAP1, ADCY2, NRXN2,
CAMKK2, GNG7, CACNA1E, KCNA3, SLC17A7, APBA1, PDPK1, PRKAR1B, LIN7B, KCNS2, DLG2, SLITRK4, ADCY6, KCNK16, PRKAB1, RAC1, TUBB8B, KCNK9, RASGRF1, GRIA1, GRIA4, KCNJ4, RPS6KA6, GABRA4, KCND3,
CHRNA2, RAB3A, KCNJ8, ADCY9, GIT1, KCNV2, PLCB3, PPM1F, LRFN4, TUBB8, TUBB2B

Set: Neuronal System
Link: https://reactome.org/PathwayBrowser/#/R-HSA-112316
